Organism: Homo sapiens
Source: Harmonizome dataset HuBMAP ASCT+B Augmented with RNA-seq Coexpression
Set type: cell type
Association: gene-cell type associations from curated genetic association studies
Measurement: association by various assays and literature curation

Genes (15):
FCGR3A, CD68, LILRB2, TLR8, HK3, MS4A7, CSF1R, FCER1G, TYROBP, FCGR1A, SIGLEC7, MS4A4A, MS4A6A, CD163, SIGLEC9

Set: Placenta_CT1_Hofbauer cell
